# GO0032496 response to lipopolysaccharide

Organism: Rattus norvegicus
Source: miEAA, miRWalk GO mature

microRNAs (16):
- rno-miR-122-5p
- rno-miR-1-3p
- rno-miR-664-3p
- rno-miR-145-5p
- rno-miR-320-3p
- rno-miR-132-3p
- rno-miR-292-5p
- rno-miR-34a-5p
- rno-miR-24-3p
- rno-miR-125a-5p
- rno-miR-206-3p
- rno-let-7d-5p
- rno-miR-21-5p
- rno-miR-338-3p
- rno-miR-290
- rno-miR-133a-3p
